# PMC7350257 F4

Organism: Homo sapiens
Source: Enrichr library PFOCR Pathways 2023
Set type: genes read from a pathway figure of a published paper
Resource: https://pfocr.wikipathways.org/

Genes (20):
- TSC2 (TSC complex subunit 2)
- AXIN2 (axin 2)
- LRP6 (LDL receptor related protein 6)
- EGFR (epidermal growth factor receptor)
- CDH1 (cadherin 1)
- TAFAZZIN (tafazzin, phospholipid-lysophospholipid transacylase)
- GSK3B (glycogen synthase kinase 3 beta)
- AR (androgen receptor)
- PTEN (phosphatase and tensin homolog)
- LDHA (lactate dehydrogenase A)
- CDK4 (cyclin dependent kinase 4)
- LATS1 (large tumor suppressor kinase 1)
- MTOR (mechanistic target of rapamycin kinase)
- DEPTOR (DEP domain containing MTOR interacting protein)
- LATS2 (large tumor suppressor kinase 2)
- MYC (MYC proto-oncogene, bHLH transcription factor)
- APC (APC regulator of Wnt signaling pathway)
- SOX4 (SRY-box transcription factor 4)
- TTI1 (TELO2 interacting protein 1)
- LRP5 (LDL receptor related protein 5)

Study: PMC7350257
